Set: IL12 signaling mediated by STAT4
Species: Homo sapiens
Database: Harmonizome dataset PID Pathways
Link: http://public.ndexbio.org/#/network/72cf19b8-6193-11e5-8ac5-06603eb7f303
Set type: pathway
Association: protein-pathway associations from curated pathways
Measurement: association by literature curation

Genes (32):
- CD3D (CD3 delta subunit of T-cell receptor complex)
- MAPK8 (mitogen-activated protein kinase 8)
- PPP3CA (protein phosphatase 3 catalytic subunit alpha)
- IFNG (interferon gamma)
- MAPK9 (mitogen-activated protein kinase 9)
- STAT4 (signal transducer and activator of transcription 4)
- IRF1 (interferon regulatory factor 1)
- JUN (Jun proto-oncogene, AP-1 transcription factor subunit)
- CD247 (CD247 molecule)
- PPP3CB (protein phosphatase 3 catalytic subunit beta)
- PIAS2 (protein inhibitor of activated STAT 2)
- STAT3 (signal transducer and activator of transcription 3)
- TGFB1 (transforming growth factor beta 1)
- PRF1 (perforin 1)
- CD86 (CD86 molecule)
- ETV5 (ETS variant transcription factor 5)
- CREBBP (CREB binding lysine acetyltransferase)
- TBX21 (T-box transcription factor 21)
- PPP3R1 (protein phosphatase 3 regulatory subunit B, alpha)
- IL2 (interleukin 2)
- CD28 (CD28 molecule)
- IL18RAP (interleukin 18 receptor accessory protein)
- CD3G (CD3 gamma subunit of T-cell receptor complex)
- CD3E (CD3 epsilon subunit of T-cell receptor complex)
- IL2RA (interleukin 2 receptor subunit alpha)
- IL13 (interleukin 13)
- FOS (Fos proto-oncogene, AP-1 transcription factor subunit)
- IL18 (interleukin 18)
- HLA-DRA (major histocompatibility complex, class II, DR alpha)
- CD4 (CD4 molecule)
- IL18R1 (interleukin 18 receptor 1)
- CD80 (CD80 molecule)
